Organism: Mus musculus
Source: Mouse Genome Informatics, Mammalian Phenotype annotations of single-gene genotypes

Genes whose perturbation gives this phenotype (27):
- Hoxa5 (homeobox A5): Hoxa5<tm1Rob>/Hoxa5<tm1Rob> PMID:9441679
- Dhcr7 (7-dehydrocholesterol reductase): Dhcr7<tm1Gst>/Dhcr7<tm1Gst> PMID:15005800
- Zswim8 (zinc finger SWIM-type containing 8): Zswim8<em#Dpbl>/Zswim8<em#Dpbl> PMID:37532519
- Bmper (BMP-binding endothelial regulator): Bmper<tm1Cpat>/Bmper<+> PMID:19221194
- Kcnj13 (potassium inwardly-rectifying channel, subfamily J, member 13): Kcnj13<tm1(KOMP)Vlcg>/Kcnj13<tm1(KOMP)Vlcg> PMID:26402555
- Fgf18 (fibroblast growth factor 18): Fgf18<tm1Sjt>/Fgf18<tm1Sjt> PMID:15336546
- Nfib (nuclear factor I/B): Nfib<tm1Hsch>/Nfib<+> PMID:11850179
- Mapk6 (mitogen-activated protein kinase 6): Mapk6<tm1Melo>/Mapk6<tm1Melo> PMID:19805361
- Tmem38b (transmembrane protein 38B): Tmem38b<tm1Hta>/Tmem38b<tm1Hta> PMID:19515693
- Adam17 (a disintegrin and metallopeptidase domain 17): Adam17<tm1Imx>/Adam17<tm1Imx> PMID:11254358
- Lamc1 (laminin, gamma 1): Lamc1<tm1Umr>/Lamc1<tm1Umr> PMID:12015298
- Itga8 (integrin alpha 8): Itga8<tm1Lfr>/Itga8<tm1Lfr> PMID:19769957
- Pthlh (parathyroid hormone-like peptide): Pthlh<tm1Hmk>/Pthlh<tm1Hmk> PMID:15162506
- Stk40 (serine/threonine kinase 40): Stk40<tm1Nju>/Stk40<tm1Nju> PMID:23293024
- Zfp148 (zinc finger protein 148): Zfp148<Gt(XB878)Byg>/Zfp148<Gt(XB878)Byg> PMID:23405202
- Vangl2 (VANGL planar cell polarity 2): Vangl2<Lp>/Vangl2<Lp> PMID:20223754
- Tgfb3 (transforming growth factor, beta 3): Tgfb3<tm1Jhg>/Tgfb3<tm1Jhg> PMID:10600892
- Celsr1 (cadherin, EGF LAG seven-pass G-type receptor 1): Celsr1<Crsh>/Celsr1<Crsh> PMID:20223754
- Foxf1 (forkhead box F1): Foxf1<tm1Rhc>/Foxf1<+> PMID:11437453
- Trip11 (thyroid hormone receptor interactor 11): Trip11<Gt(AJ0490)Wtsi>/Trip11<Gt(AJ0490)Wtsi> PMID:19112494
- Shh (sonic hedgehog signaling molecule): Shh<tm1Amc>/Shh<tm1Amc> PMID:9768363
- Abca3 (ATP-binding cassette, sub-family A member 3): Abca3<tm1Nina>/Abca3<tm1Nina> PMID:17267394
- Rassf9 (Ras association (RalGDS/AF-6) domain family (N-terminal) member 9): Rassf9<Tg(PDLIM7*)2Cml>/Rassf9<Tg(PDLIM7*)2Cml> PMID:21445300
- Cilk1 (ciliogenesis associated kinase 1): Cilk1<tm1.1Zfu>/Cilk1<tm1.1Zfu> PMID:28380258
- Mapk8ip3 (mitogen-activated protein kinase 8 interacting protein 3): Mapk8ip3<tm1Plhn>/Mapk8ip3<tm1Plhn> PMID:18324732
- Gata4 (GATA binding protein 4): Gata4<tm1.2Wtp>/Gata4<+> PMID:17069789
- Nkx2-1 (NK2 homeobox 1): Nkx2-1<tm1Jaw>/Nkx2-1<tm1Jaw> PMID:12829717

Further genes annotated to more specific terms (2):
- Gli2 (GLI-Kruppel family member GLI2)
- Ccn2 (cellular communication network factor 2)

Phenotype: abnormal lung saccule morphology
any structural anomaly of the transient dilations of the developing alveolar (or transient) ducts, which transform into a transitory alveolar duct as soon as it develops further branches; the last transitory saccule formed on each pathway is a terminal saccule that develops into an alveolar sac after birth
Identifier: MP:0010825
Synonyms: abnormal alveolar saccule morphology
Parent terms: is a abnormal lung development
Child terms with annotated genes: absent lung saccules (1); small lung saccule (8)
